Organism: Homo sapiens
Source: miEAA, miRTarBase mature

microRNAs (53):
hsa-miR-558, hsa-miR-4770, hsa-miR-25-3p, hsa-miR-500a-3p, hsa-miR-92a-3p, hsa-miR-485-5p, hsa-miR-6736-5p, hsa-miR-6088, hsa-miR-4701-3p, hsa-miR-6808-5p, hsa-miR-363-3p, hsa-miR-6720-5p, hsa-miR-6783-5p, hsa-miR-129-5p, hsa-miR-661, hsa-miR-3672, hsa-miR-1247-3p, hsa-miR-658, hsa-miR-4763-3p, hsa-miR-92b-3p, hsa-miR-512-5p, hsa-miR-542-3p, hsa-miR-1262, hsa-miR-766-3p, hsa-miR-6893-5p,
hsa-miR-143-3p, hsa-miR-7703, hsa-miR-6849-3p, hsa-miR-32-5p, hsa-miR-34b-3p, hsa-miR-873-3p, hsa-miR-940, hsa-miR-6884-5p, hsa-miR-1909-3p, hsa-miR-3664-3p, hsa-miR-767-5p, hsa-miR-4708-5p, hsa-miR-6864-3p, hsa-miR-4793-3p, hsa-miR-25-5p, hsa-miR-6742-3p, hsa-miR-3929, hsa-miR-6776-5p, hsa-miR-6722-3p, hsa-miR-5186, hsa-miR-508-5p, hsa-miR-6512-3p, hsa-miR-8055, hsa-miR-4478, hsa-miR-1207-5p,
hsa-miR-367-3p, hsa-miR-26b-5p, hsa-miR-510-5p

microRNA set: TRMT2B
